Organism: Homo sapiens
Source: ChEA3, ARCHS4 co-expression library
Content: the 300 genes whose expression follows the factor's most closely across public RNA-seq samples

Co-expressed genes (300):
NOMO3, PLAAT4, HSPBAP1, TRIM77, WEE2, NLRP9, GDF9, ACCSL, ZNF840P, EBLN1, ACTL8, CFAP58, TUBB8P10, OOSP2, TUBB7P, TUBB8P7, NLRP13, OOEP, TIPE2, TUBB8P9, NLRP4, KPNA7, BTG4, TUBB8B, TUBBP5,
HNRNPA1P8, REC114, TRIM77BP, BCL2L10, NCAPD2P1, EIF4A3P1, OR8G5, DPPA3, IFITM2, TUBB8, NLRP11, ZP4, IZUMO1R, DPPA5, ZAR1L, FAM220A, GEMIN5, BOD1, PCP4L1, DPPA3P2, TPRXL, RPS4XP4, ZP2, TUBB8P4, PADI6,
SSU72L3, IGHEP1, DNMT1, NSUN5P2, SH2D4A, ABCC6P1, ADAD1, FIGLA, TPT1P3, ZSWIM5, TUBB8P6, SPDYC, TCL1A, PAIP1, FAM13A, DLGAP5, ARMC2, OTX2, OOSP1, H1-1, HSF2BP, ZC2HC1B, PTTG1, LOC102724594, COX4I1P2,
KHDC3L, OR1N1, NLRP5, CDC26, ZAR1, BMP15, ZNF215, PROSER1, FAM228A, PKD1L3, PDE8B, TECTA, SLC6A5, TUBB8P8, MKRN6P, RPL23AP68, GPR39, SUPT20HL2, ZNF777, OR7E149P, GTF2A1L, AURKA, GNA14, SVOPL, SKAP1,
H1-8, UNC13C, DCDC2, RNF34, SOHLH2, MSRA, ZP3, PABPN1L, OR2M3, ABI3, FUCA1P1, USP2, OR51A8P, UHRF1, TUBB8P11, IPO8, TENT4A, CDK7, ZSWIM3, HPF1, ALG1L15P, RBM46, NAA11, RNF38, ZNF221,
MOS, TKTL1, ARB2BP, SLC38A8, RBMX2, CCNB3, SAXO1, UBE2Q2, MICAL2, HENMT1, IWS1, NANOS1, RPL23AP91, PLEK2, PARL, SPDL1, ASS1P11, SKOR1, PCNA, CUL5, PHEX, CYP2C60P, MTMR3, OR1E2, BMP6,
CNBD1, SASS6, RIIAD1, SYCP2, GABRR3, ESCO2, STAG3, DEPDC7, PNLDC1, KCNK9, TLE6, OR4F2P, AURKC, MTCO1P43, CCDC25, CCDC27, TDRD1, MID1, SLC6A21P, GYG1, PTPMT1, TNFSF12-TNFSF13, SKP2, TDRD6, IQUB,
PRR15, IL17B, OR4F8P, UNKL, PDE6C, RPSAP61, RPS3P7, NLRP8, WDR81, GLYATL3, CCDC6, CLK3P2, DDX10, OR8G3, GNAT2, TULP3, CCDC15, TUBB1P2, PRDM10, PCGF1, GGACT, NPM2, FOXO1B, CHEK1, OGFOD1,
FBXW12, OR4F21, RPL31P61, LIMA1, EIF4E1B, PNRC1, DMRTB1, HYLS1, RPL23AP74, GOLGA2P8, KLF7, TMEM14B, ASF1A, CPSF4L, SH2D4B, HERC6, EIF3KP2, KDM1B, MINDY3, NLRP2, DNAI7, GPR37, ARMC1, TUBA4B, PPRC1,
ESRP1, TUBAL3, RADIL, CCZ1B, UXS1, TAFA4, NSRP1, ZFAND2A, GAB1, FTLP18, DCDC2C, POLB, OR2T4, RGS2, ZNF280C, B3GNT2, CCZ1, RPL7AP64, CHAF1A, LDHAL6A, PCDH11X, GRB7, EIF4ENIF1, NSMCE4A, ZNF222,
CCDC77, FTHL17, NCAPH, ZNF761, NLRP14, CLPX, FAM90A24, ZBTB49, HPSE2, HHLA2, OFD1, FEZ2, SYCP2L, CAMLG, DOP1A, TOPAZ1, CARMIL1, INTS8, PDCL3, NIPA2P1, PLEKHF1, MYO1H, RPSAP47, NOC3L, EMX1,
HDGFL1, PPIHP1, PARP16, EXOSC7, EPSTI1, SF3A3, BPGM, ZP1, ZFPM2, CCDC73, PRELID2, JMY, RPSAP8, ZNF883, NEK1, PLRG1, COPS8, SUGCT, WDFY1, OR7E24, SLC35G1, GPR107, TIAM1, GINS2, TMEM131L

Transcription factor: ZNF155 (zinc finger protein 155)
